Phenotype: abnormally decreased mobility of melanoblast
Species: Xenopus laevis
Database: Xenbase phenotype annotations
Description: Abnormal(ly) decreased mobility of melanoblast (Temporary definition).
Identifier: XPO:0115758

Genes whose perturbation gives this phenotype (2):
- ednrb2.L (endothelin receptor B subtype 2 L homeolog): mRNA injection PMID:21538684
- ednrb2.S (endothelin receptor B subtype 2 S homeolog): mRNA injection PMID:21538684
